galactose binding (GO:0005534)
Rattus norvegicus, miEAA, GO Annotations indirect mature

microRNAs (1):
rno-miR-208a-3p
